positive regulation of glucose metabolic process
Homo sapiens, Harmonizome dataset GO Biological Process Annotations 2025

Any process that increases the rate, frequency or extent of glucose metabolism. Glucose metabolic processes are the chemical reactions and pathways involving glucose, the aldohexose gluco-hexose. (Gene Ontology, GO_0010907)

Link: http://amigo.geneontology.org/amigo/term/GO:0010907
Set type: biological process
Association: gene-biological process associations from curated gene annotations
Measurement: association by literature curation

Genes (19):
- ACTN3 (actinin alpha 3)
- AKT1 (AKT serine/threonine kinase 1)
- AKT2 (AKT serine/threonine kinase 2)
- ARPP19 (cAMP regulated phosphoprotein 19)
- DDB1 (damage specific DNA binding protein 1)
- FOXO1 (forkhead box O1)
- GPLD1 (glycosylphosphatidylinositol specific phospholipase D1)
- IRS1 (insulin receptor substrate 1)
- IRS2 (insulin receptor substrate 2)
- NNMT (nicotinamide N-methyltransferase)
- PMAIP1 (phorbol-12-myristate-13-acetate-induced protein 1)
- PPARGC1A (PPARG coactivator 1 alpha)
- PRKAG1 (protein kinase AMP-activated non-catalytic subunit gamma 1)
- PRKAG2 (protein kinase AMP-activated non-catalytic subunit gamma 2)
- PRKAG3 (protein kinase AMP-activated non-catalytic subunit gamma 3)
- PTPN2 (protein tyrosine phosphatase non-receptor type 2)
- SIRT1 (sirtuin 1)
- SIRT7 (sirtuin 7)
- SLC45A3 (solute carrier family 45 member 3)
